iModulon: Nac iModulon
Species: Escherichia coli K-12 MG1655
Database: iModulonDB, dataset precise815
Regulator: Nac
Category: Nitrogen Metabolism
Overlap with the known regulon: precision 23%, recall 88%
Method: independent component analysis of an RNA expression compendium
Expression variance explained: 0.18%

Member genes:
- codB (b0336): cytosine transporter [Nucleotide transport and metabolism]
- cynR (b0338): DNA-binding transcriptional dual regulator CynR [Transcription]
- ybeQ (b0644): Sel1 repeat-containing protein YbeQ
- ymdF (b4518): conserved protein YmdF
- abgR (b1339): putative LysR-type DNA-binding transcriptional regulator AbgR [Transcription]
- feaR (b1384): DNA-binding transcriptional activator FeaR [Transcription]
- ydcS (b1440): putative ABC transporter periplasmic binding protein/polyhydroxybutyrate synthase [Inorganic ion transport and metabolism]
- ydcT (b1441): putative ABC transporter ATP-binding protein YdcT [Inorganic ion transport and metabolism]
- ydcU (b1442): putative ABC transporter membrane subunit YdcU [Inorganic ion transport and metabolism]
- ydcV (b1443): putative ABC transporter membrane subunit YdcV [Inorganic ion transport and metabolism]
- patD (b1444): gamma-aminobutyraldehyde dehydrogenase [Energy production and conversion]
- yedL (b1932): putative acetyltransferase YedL [Transcription]
- shiA (b1981): shikimate:H(+) symporter [Inorganic ion transport and metabolism]
- nac (b1988): DNA-binding transcriptional dual regulator Nac [Transcription]
- gabD (b2661): NADP(+)-dependent succinate-semialdehyde dehydrogenase [Energy production and conversion]
- gabT (b2662): 4-aminobutyrate aminotransferase GabT [Amino acid transport and metabolism]
- gabP (b2663): 4-aminobutyrate:H(+) symporter [Amino acid transport and metabolism]
- glaR (b2664): DNA-binding transcriptional repressor CsiR [Transcription]
- guaD (b2883): guanine deaminase [Nucleotide transport and metabolism]
- ghxQ (b4464): guanine/hypoxanthine transporter GhxQ [Function unknown]
- serA (b2913): phosphoglycerate dehydrogenase [Amino acid transport and metabolism]
- ygiL (b3043): putative fimbrial protein YgiL [Cell motility]
- gltB (b3212): glutamate synthase subunit GltB [Amino acid transport and metabolism]
- gltD (b3213): glutamate synthase subunit GltD [Energy production and conversion]
- nanA (b3225): N-acetylneuraminate lyase [Coenzyme transport and metabolism]
- gspC (b3324): Type II secretion system protein GspC [Intracellular trafficking, secretion, and vesicular transport]
- yrhB (b3446): putative heat shock chaperone [Function unknown]
- yhjE (b3523): putative transporter YhjE [Inorganic ion transport and metabolism]
- asnA (b3744): asparagine synthetase A [Nucleotide transport and metabolism]
- cycA (b4208): serine/alanine/glycine/cycloserine:H(+)symporter [Amino acid transport and metabolism]
